Gene class: Elevated expression in Lung Adenocarcinoma (TCGA) (cancer)
Species: Homo sapiens
Database: Human Protein Atlas

Genes (171):
- MUC21: (cancer enhanced, 18.9 pTPM)
- MCEMP1: (cancer enhanced, 10.2 pTPM)
- SPAG11B: (group enriched, 1.2 pTPM)
- BMP5: (cancer enhanced, 5.4 pTPM)
- IL37: (cancer enriched, 24.8 pTPM)
- IGHV1-45: (group enriched, 6.4 pTPM)
- SCTR: (cancer enhanced, 14.5 pTPM)
- SFTPC: (group enriched, 2101.0 pTPM)
- CAPN8: (cancer enhanced, 47.5 pTPM)
- PSG3 (pregnancy specific beta-1-glycoprotein 3): (cancer enriched, 1.2 pTPM)
- WFDC10B: (cancer enhanced, 4.4 pTPM)
- DAW1: (cancer enhanced, 2.6 pTPM)
- CAPN13: (cancer enhanced, 25.8 pTPM)
- IGHA1: (cancer enhanced, 2831.3 pTPM)
- SHISA3 (shisa family member 3): (group enriched, 17.2 pTPM)
- SFTA2: (cancer enriched, 213.7 pTPM)
- MUC5B: (cancer enhanced, 218.4 pTPM)
- CALCA: (cancer enriched, 436.5 pTPM)
- ITPRID1: (cancer enhanced, 1.5 pTPM)
- VSTM2L: (group enriched, 60.8 pTPM)
- ICAM4: (cancer enhanced, 16.4 pTPM)
- CD1A: (cancer enhanced, 8.5 pTPM)
- ROS1: (cancer enriched, 24.7 pTPM)
- AMY1C: (cancer enhanced, 75.0 pTPM)
- SLC22A31: (group enriched, 74.0 pTPM)
- XKRX: (cancer enhanced, 8.4 pTPM)
- CD207: (cancer enhanced, 10.7 pTPM)
- C1QL2: (cancer enhanced, 2.3 pTPM)
- NEUROD1: (group enriched, 2.4 pTPM)
- CXCL17: (cancer enhanced, 295.7 pTPM)
- DMBT1: (group enriched, 109.7 pTPM)
- SFTPB: (cancer enriched, 4657.2 pTPM)
- TRIM48: (cancer enhanced, 1.8 pTPM)
- HHIPL2: (cancer enhanced, 4.6 pTPM)
- KCNQ3: (cancer enhanced, 5.0 pTPM)
- TAC4: (group enriched, 5.2 pTPM)
- DUSP13B: (cancer enhanced, 2.1 pTPM)
- ITLN1: (group enriched, 53.0 pTPM)
- SPAG11A: (cancer enhanced, 1.1 pTPM)
- C16orf89: (group enriched, 252.0 pTPM)
- TCIM: (cancer enhanced, 250.1 pTPM)
- IL31RA: (cancer enhanced, 1.8 pTPM)
- MRC1: (cancer enhanced, 24.3 pTPM)
- VSIG1: (group enriched, 26.5 pTPM)
- ENSG00000269711: (cancer enhanced, 9.6 pTPM)
- FMO5: (group enriched, 41.7 pTPM)
- BPIFA2: (group enriched, 8.1 pTPM)
- SDR16C5: (cancer enhanced, 36.1 pTPM)
- ADGRD1 (adhesion G protein-coupled receptor D1): (cancer enhanced, 11.4 pTPM)
- MS4A15: (cancer enhanced, 22.3 pTPM)
- CT83: (cancer enhanced, 15.9 pTPM)
- LPCAT1: (cancer enhanced, 35.8 pTPM)
- TBX5: (cancer enhanced, 3.2 pTPM)
- VEGFD: (cancer enhanced, 3.4 pTPM)
- DCDC2B (doublecortin domain containing 2B): (group enriched, 1.0 pTPM)
- TFPI2: (group enriched, 201.1 pTPM)
- CCL13: (cancer enhanced, 28.6 pTPM)
- PIP5KL1: (cancer enhanced, 6.9 pTPM)
- IGLV3-27 (immunoglobulin lambda variable 3-27): (cancer enhanced, 95.3 pTPM)
- CPM: (cancer enhanced, 64.7 pTPM)
- INHA: (cancer enhanced, 12.3 pTPM)
- CYP24A1: (cancer enhanced, 40.3 pTPM)
- RETN: (cancer enhanced, 8.4 pTPM)
- CHIA: (cancer enhanced, 18.2 pTPM)
- IGLV2-33: (cancer enhanced, 2.4 pTPM)
- XAGE1A (X antigen family member 1A): (cancer enriched, 563.5 pTPM)
- WDR38: (group enriched, 3.8 pTPM)
- SFTPD: (group enriched, 258.5 pTPM)
- C1orf87: (cancer enhanced, 1.2 pTPM)
- SLC46A2: (cancer enriched, 4.5 pTPM)
- CRLF1: (group enriched, 130.6 pTPM)
- SCNN1B (sodium channel epithelial 1 subunit beta): (cancer enhanced, 39.2 pTPM)
- SFTPA1: (group enriched, 1891.3 pTPM)
- MYBPHL: (cancer enhanced, 3.7 pTPM)
- MUC5AC: (group enriched, 19.6 pTPM)
- IGLV1-36: (cancer enhanced, 41.4 pTPM)
- GLB1L3: (group enriched, 7.7 pTPM)
- IGKV1D-16 (immunoglobulin kappa variable 1D-16): (cancer enhanced, 62.5 pTPM)
- LRRK2: (group enriched, 12.5 pTPM)
- XAGE2: (cancer enhanced, 8.1 pTPM)
- C4BPA: (group enriched, 177.5 pTPM)
- FAM216B (family with sequence similarity 216 member B): (cancer enhanced, 2.8 pTPM)
- SPINK14: (cancer enhanced, 1.6 pTPM)
- XAGE1B: (cancer enriched, 31.0 pTPM)
- IGKV1-37: (cancer enhanced, 7.2 pTPM)
- IGLJ1 (immunoglobulin lambda joining 1): (cancer enhanced, 95.5 pTPM)
- KLK12: (cancer enhanced, 56.4 pTPM)
- VGLL2: (cancer enhanced, 1.4 pTPM)
- SCGB1A1: (group enriched, 939.5 pTPM)
- BPIFA1: (cancer enriched, 747.7 pTPM)
- HOPX: (group enriched, 493.9 pTPM)
- SLC6A14: (cancer enhanced, 28.3 pTPM)
- CEACAM6: (cancer enhanced, 1045.8 pTPM)
- IGLV9-49: (cancer enhanced, 79.7 pTPM)
- PGC: (group enriched, 1841.6 pTPM)
- CNMD: (group enriched, 18.4 pTPM)
- TBX4: (cancer enhanced, 4.3 pTPM)
- CPS1: (group enriched, 39.0 pTPM)
- MARCO: (cancer enhanced, 49.6 pTPM)
- ADGRF5: (group enriched, 61.5 pTPM)
- NPTX1: (cancer enhanced, 9.7 pTPM)
- PRB3: (group enriched, 1.6 pTPM)
- SLC1A7: (group enriched, 5.2 pTPM)
- WIF1: (cancer enhanced, 30.7 pTPM)
- IGHD (immunoglobulin heavy constant delta): (cancer enhanced, 139.9 pTPM)
- MYO1G: (cancer enhanced, 16.5 pTPM)
- SFTPA2: (group enriched, 2684.8 pTPM)
- ASCL1: (group enriched, 22.4 pTPM)
- NAPSA: (cancer enriched, 1859.5 pTPM)
- B3GNT6: (cancer enhanced, 10.9 pTPM)
- TSPAN19: (cancer enhanced, 2.4 pTPM)
- UCN3: (group enriched, 12.9 pTPM)
- PLA2G10: (group enriched, 46.2 pTPM)
- PON3 (paraoxonase 3): (group enriched, 53.5 pTPM)
- BPIFB1: (cancer enhanced, 179.4 pTPM)
- TRPC6: (cancer enhanced, 7.4 pTPM)
- IGHV3-73 (immunoglobulin heavy variable 3-73): (cancer enhanced, 130.2 pTPM)
- SLC34A2: (cancer enhanced, 764.9 pTPM)
- KPNA7: (cancer enhanced, 2.4 pTPM)
- CTSE: (group enriched, 199.0 pTPM)
- NDNF: (cancer enriched, 37.0 pTPM)
- PLD5: (cancer enhanced, 1.6 pTPM)
- CLIC6: (cancer enhanced, 56.2 pTPM)
- HHIP (hedgehog interacting protein): (cancer enhanced, 4.9 pTPM)
- SPTB (spectrin beta, erythrocytic): (cancer enhanced, 7.5 pTPM)
- TREM1: (cancer enhanced, 59.5 pTPM)
- ICAM1: (cancer enhanced, 244.2 pTPM)
- IGHV1OR15-9: (cancer enhanced, 1.9 pTPM)
- VWA3B: (cancer enhanced, 1.4 pTPM)
- PCDHAC1: (cancer enhanced, 1.4 pTPM)
- COL4A3: (group enriched, 5.0 pTPM)
- CDKL2: (group enriched, 5.1 pTPM)
- MSLN (mesothelin): (cancer enhanced, 473.2 pTPM)
- H1-5: (group enriched, 6.3 pTPM)
- LRRC38: (cancer enhanced, 1.9 pTPM)
- PAX7: (cancer enhanced, 2.6 pTPM)
- ABCA4: (cancer enhanced, 8.2 pTPM)
- AMY1A: (group enriched, 6.8 pTPM)
- SLC60A1: (cancer enhanced, 17.9 pTPM)
- AGTR2: (group enriched, 3.6 pTPM)
- H4C6: (cancer enhanced, 2.1 pTPM)
- TNNC2: (group enriched, 25.6 pTPM)
- KRT81: (group enriched, 20.0 pTPM)
- CHRNA9: (group enriched, 2.4 pTPM)
- PTGS2: (cancer enhanced, 34.5 pTPM)
- PHACTR3: (group enriched, 12.7 pTPM)
- AGER: (group enriched, 20.0 pTPM)
- INSL4: (cancer enriched, 3.9 pTPM)
- LGSN: (cancer enriched, 7.5 pTPM)
- CCDC17: (group enriched, 1.4 pTPM)
- DRGX: (cancer enhanced, 1.1 pTPM)
- SLC26A9: (group enriched, 12.9 pTPM)
- LRRN4: (group enriched, 12.0 pTPM)
- BMP3: (cancer enhanced, 7.4 pTPM)
- GFRA3: (cancer enhanced, 18.0 pTPM)
- GKN2 (gastrokine 2): (group enriched, 37.1 pTPM)
- C11orf16: (cancer enhanced, 1.6 pTPM)
- CYP4B1: (cancer enhanced, 69.0 pTPM)
- USP44: (group enriched, 2.2 pTPM)
- NKX2-1: (group enriched, 108.7 pTPM)
- GGTLC1: (cancer enriched, 30.6 pTPM)
- DNAI2: (cancer enhanced, 1.2 pTPM)
- SCGB3A1: (cancer enriched, 1901.6 pTPM)
- PEBP4: (group enriched, 42.4 pTPM)
- MSLNL: (cancer enhanced, 1.5 pTPM)
- AQP3: (group enriched, 432.7 pTPM)
- IGKV6D-41: (cancer enhanced, 1.6 pTPM)
- H4C2: (group enriched, 3.0 pTPM)
- CDH15: (cancer enhanced, 2.4 pTPM)
- CFAP95: (cancer enhanced, 3.4 pTPM)
- SCGB3A2: (cancer enriched, 1498.5 pTPM)
